Orf virus ORF053 poly-A polymerase small subunit VP39 PAPS
Homo sapiens, Enrichr library Virus-Host PPI P-HIPSTer 2020

Set type: human proteins that interact, or are predicted to interact, with a virus or viral protein
Resource: http://phipster.org/

Genes (11):
SFN, YWHAQ, BRCA1, YWHAZ, CTNNB1, YWHAH, YWHAG, YWHAE, STAT1, GRB2, YWHAB
